# ZNF250 (zinc finger protein 250)

Organism: Homo sapiens
Source: ChEA3 tissue library, muscle
Content: genes co-expressed with the factor in samples of this tissue

Co-expressed genes (300):
ZNF264 ZNF44 ZNF791 ZNF546 TAF8 ZBTB25 SHPRH ZFP14 RP11-124L9.1 MTPAP P2RX5-TAX1BP3 LRIG2 ZNF814 GABPB2 SLC60A2 RP11-9J18.1 PIAS2 MLANA SLC52A1 ZNF527 SNX29P2 ZNF844 ZBTB37 N4BP2L2 MAPKAPK5
TCF23 ZNF383 TMEM116 AGO3 ZNF674 ZNF506 AP3B2 SLC25A16 RP11-111M22.2 ZNF407 NRDE2 MDM4 ARL17B ZNF70 DLEU1 ZNF780B DPH6 ACAP1 RP11-454F8.2 ZNF619 RP11-58E21.1 XPNPEP3 KIN ZNF283 RP1L1
CMSS1 LINC02210 NOL9 WDR7 ZNF233 ZNF7 DDX50P1 FBXL20 UBXN2A RPS6KA5 GPATCH2L ZNF280D CCL22 ABCC9 ZNF570 ZNF440 NUGGC RALGAPA1 ZNF445 BAZ2B MRPL42 KANSL1L ZNF573 ZNF557 BRWD1
SPATA31G1 ICE2 ZNF101 HYKK FERRY3 RP11-551L14.4 GPALPP1 PCDHGA8 ZNF891 ZC3H12D EPC1 ESCO1 GOLGA8R CDKAL1 THAP6 LRCH3 HOOK3 MSANTD1 SCAI HINFP BCAS3 CTD-2026D20.3 LINS1 RP11-1023L17.2 ARSG
TMEM236 MTO1 UPB1 ZNF543 RP11-386I23.1 ACOT11 ANKAR RP11-15J10.8 GPR37L1 EXOSC6 RP1-76C18.1 ZC3H6 CATSPERG HYCC2 RP11-1023L17.1 CIITA ZNF431 IGSF6 ZNF429 BCLAF3 TUT4 MYO9A SLC35E3 NFX1 ZFYVE26
ZNF568 MPV17L MBD5 ZNF793 PSMG4 ZNF548 AL354822.1 AFG2A ZNF235 ZNF483 PPARGC1B GTPBP10 ZNF808 PXMP4 LRRC57 CASP10 GPLD1 FMO5 UBR2 UBN2 INPP5B ZNF426 ZBTB3 DGKG CCDC66
SMAD2 MCPH1 CEP350 ASH1L ZNF490 ZNF347 HCAR1 TCP11L2 ZNF713 SCAPER USP37 IKZF3 ZNF774 PROM2 LRRTM4 CATSPER2 HEMK2 SPIB NCMAP TOGARAM1 METTL2B ATAD2B VPS13D TPRXL AKAP9
RP11-124L9.2 ATP6V0A2 GPR155 AC000367.1 MGA ZNF236 B3GALNT2 ZNF552 VCPIP1 TOR1AIP2 ACOX1 RP11-823P9.3 ZNF776 INO80D TUBD1 RP11-568K15.1 YWHAQP5 KIAA0825 ZNF790 ELF2 GIGYF2 USP15 ETFBKMT SPN RRP8
WDR31 ANKRD44 MPLKIP MYO15A ZNF169 C15orf40 FUT1 BCL2L14 ZNF780A CROCCP3 CENPC SSBP2 ZNF549 ZNF782 RICTOR DMD USP8 ZBTB20 ZNF26 SNX13 INSR ANKLE1 MDN1 RPS6KL1 VTI1A
LCOR CFLAR HYPK GAPVD1 PEX26 ZNF234 RP5-1198O20.5 TSEN2 SFXN5 GFI1B SSTR2 FGGY CHST12 BRD10 PDE6A CSPG4P12 ZNF562 AC110926.4 TCEANC PHC3 PLEKHM3 OTUD7B MIGA1 THADA ZNF225
CCL28 IHO1 UBE3D LAIR1 ZNF554 YIPF4 ZNF585A ERVW-1 KRT18P31 AL049794.1 C12orf60 RBM15 GRM6 SGK3 ZFX PPP5D1P AKR1B15 ANKRD36 ZNF19 TDRD3 SLC27A5 MED13 CARF CARINH ZNF8
ZNF875 ABRAXAS1 SLC51A DHODH ZNF639 RP11-307A17.2 CTD-2206N4.4 ALG11 CCDC171 RP11-648O15.1 CTCFL ZNF91 TADA2A ZNF493 CCDC144BP CASP14 PCDHGA6 CRYBG3 SH2D3A ARIH1 ARID1B YAF2 HERC1 VPS13B VPS13C
